Organism: Homo sapiens
Source: miEAA, miRTarBase mature

microRNAs (2):
hsa-miR-1-3p hsa-miR-124-3p

microRNA set: IGFBP7
